Organism: Homo sapiens
Source: ChEA3, ENCODE ChIP-seq library
Content: genes bound by the factor in one ENCODE ChIP-seq experiment

Putative targets (1757):
AAMP, AARS1, AATF, ABCB6, ABCF2, ABCF3, ABHD5, ABRAXAS2, ACAD9, ACAP2, ACBD6, ACCS, ACOT13, ACOX1, ACSL3, ACTG1, ACTL8, ACTN1, ACTN2, ACY1, ADAM10, ADAMTS6, ADAR, ADARB2-AS1, ADAT2,
ADCK1, ADIPOR2, ADK, ADNP2, ADPGK, ADSL, AEN, AFF4, AFG1L, AGA, AGO3, AGTRAP, AIMP2, AKAP10, AKAP8, AKR1A1, ALDH3A2, ALDH4A1, ALDOC, ALG1, ALKBH2, ALKBH4, ALYREF, AMDHD2, AMMECR1L,
AMN, AMPD2, AMZ2P1, ANAPC11, ANAPC13, ANAPC2, ANGEL1, ANKRA2, ANKRD12, ANKRD31, ANKRD37, ANKRD40, ANLN, ANO10, ANP32B, ANTKMT, ANXA4, ANXA6, AP1S2, AP3D1, AP3M1, AP4M1, AP5Z1, APBB3, APEX1,
APIP, APRT, AQP10, ARAP1, ARFGEF2, ARHGAP12, ARHGAP45, ARHGDIA, ARHGEF16, ARL2, ARL2-SNX15, ARL4A, ARL5B, ARL8B, ARMC1, ARMC10, ARMC9, ARMCX3, ARMCX6, ARPC5, ARRDC2, ARSK, ART5, ARV1, ARX,
ASPM, ASPSCR1, ASXL2, ATAD3A, ATF1, ATF2, ATF4, ATF6B, ATF7IP2, ATG14, ATG4C, ATG5, ATIC, ATL3, ATM, ATP1A1, ATP5MC1, ATP5ME, ATP5MF, ATP5MF-PTCD1, ATP6AP1, ATP6V0A1, ATP6V0B, ATP6V0C, ATP6V0D1,
ATP6V0E1, ATP6V0E2, ATP6V1B2, ATP6V1C1, ATP6V1D, ATP6V1E1, ATP6V1G1, ATP6V1H, ATP7A, ATPAF2, ATXN2, ATXN3, AUP1, AURKAIP1, AVL9, B3GAT3, B3GNT9, BABAM2, BAG4, BATF2, BATF3, BAX, BAZ1B, BCAT2, BCL6,
BCOR, BEX2, BEX4, BFAR, BIRC6, BIRC7, BIVM, BLOC1S1, BLOC1S3, BLOC1S6, BMI1, BNIP3L, BOD1, BOLA1, BRCA2, BRDT, BRF2, BRI3, BRWD1, BSDC1, BTBD7, BTF3L4, BUB3, C1QTNF2, CA5BP1,
CABIN1, CACYBP, CAD, CAHM, CALCOCO1, CALR3, CALU, CAMLG, CANX, CAP1, CAPN10, CAPZA2, CARMN, CASP8, CATSPERG, CBFA2T3, CBLN1, CBR1, CBX1, CBX6, CBX8, CC2D1B, CCAR1, CCAR2, CCDC126,
CCDC146, CCDC167, CCDC18, CCDC180, CCDC191, CCDC47, CCDC61, CCDC86, CCDC9, CCDC97, CCNB1, CCNB2, CCND3, CCNDBP1, CCNG2, CCNT1, CCNT2, CCRL2, CCT3, CCT6A2P, CD164, CD2BP2, CD46, CD55, CD63,
CD68, CDC50A, CDH15, CDK20, CDK5RAP1, CDK7, CDKN1B, CENPM, CENPP, CENPU, CEP104, CEP162, CEP192, CEP83, CERS6, CFL2, CGN, CHAF1A, CHAMP1, CHCHD2, CHCHD3, CHD9, CHEK2, CHFR, CHIC1,
CHM, CHSY1, CHTF8, CIPC, CIRBP, CISD1, CISD2, CKAP5, CLCN5, CLCN6, CLCN7, CLIC4, CLK2, CLK4, CLN3, CLN6, CLP1, CLTA, CLTC, CLUH, CMTR2, CNDP2, CNNM2, CNOT4, CNPY2,
COA7, COG5, COIL, COL6A4P1, COMMD3, COMMD3-BMI1, COMMD4, COMMD8, COMMD9, COMTD1, COPS7A, COPS7B, COQ4, COQ8A, CORO1B, CORO2A, CORO7, CORO7-PAM16, COX20, COX5A, CRB3, CRNDE, CROCC, CRY1, CRY2,
CSAG1, CSTB, CTDSP2, CTIF, CTNS, CTSB, CTSD, CTSF, CTU2, CUL4B, CYB561, CYB5D1, CYB5R5, CYBA, CYBRD1, CYP4V2, CYTH3, DAD1, DBI, DCAF10, DCAF13, DCAF17, DCDC1, DCK, DCTN4,
DDB2, DDIT3, DDIT4, DDX1, DDX10, DDX18, DDX20, DDX39A, DDX3X, DDX54, DDX55, DEF8, DENND6A, DENR, DEPDC1, DEPDC4, DEPDC7, DERL3, DESI2, DFFA, DFFB, DHCR7, DHDDS, DHODH, DHRS12,
DHRS13, DHX30, DHX33, DHX35, DHX36, DHX37, DHX58, DIAPH1, DIP2B, DIS3L2, DKKL1, DLEU2, DLX2, DMAC2L, DMAP1, DNA2, DNAAF1, DNAAF5, DNAH14, DNAH7, DNAI2, DNAJB12, DNAJB9, DNAJC12, DNAJC16,
DNAJC24, DNAJC3, DNAJC8, DNAJC9, DNLZ, DOK3, DOLK, DPAGT1, DPH1, DPH2, DPP7, DPY19L3, DPY19L4, DRC3, DRC9, DSTYK, DTWD1, DUS4L, DUSP1, DUSP13B, DUSP23, DUSP28, DVL2, DXO, DYM,
DYNC2I1, DYRK1B, DYRK3, EARS2, EBP, ECH1, ECHDC1, EDC4, EEF2, EEF2K, EFCAB7, EFTUD2, EGLN2, EIF1B, EIF1B-AS1, EIF2B1, EIF2B3, EIF2B4, EIF2D, EIF3A, EIF3B, EIF3F, EIF3K, EIF4A1, EIF4A3,
EIF4B, EIF4EBP3, EIF4G1, EIPR1, ELK1, ELL, ELOVL5, ELOVL6, ELP3, EMC2, EMC9, EME1, EME2, EML4, ENC1, ENO2, ENOPH1, ENOX2, ENTPD6, EPG5, EPM2A, EPM2AIP1, ERCC6, ERI1, ERLIN1,
ERP29, ESCO1, ESF1, ESYT1, ESYT2, ETF1, ETFA, ETNK1, ETV1, EWSR1, EXD2, EXD3, EXOC1, EXOSC1, EXOSC3, EXOSC4, EXOSC5, EYA3, F2RL3, FAABTP, FABP5P3, FADD, FAF1, FAHD1, FAM13A,
FAM168B, FAM171B, FAM3C, FAM47E, FAM53C, FAM86C1P, FANCA, FANCC, FARSA, FASN, FBXL13, FBXL2, FBXL5, FBXO25, FBXO31, FBXO32, FBXO33, FBXO38, FBXW4, FBXW8, FDFT1, FDPS, FDX2, FEM1B, FEN1,
FER1L6-AS1, FGD6, FGGY, FLAD1, FMR1, FNDC3B, FNIP1, FNIP2, FOXM1, FOXRED1, FOXRED2, FRA10AC1, FSD2, FTCDNL1, FTL, FTO, FUBP3, FUNDC2, FXYD4, FZD1, G6PC3, GAA, GABARAP, GADD45B, GADD45G,
GALNS, GALNT11, GALT, GAN, GAPVD1, GAS5, GATA4, GATAD1, GATB, GATD1, GBA1, GCHFR, GEM, GEMIN5, GEMIN7, GEMIN8, GEMIN8P4, GET3, GGA2, GGACT, GHDC, GIGYF2, GIT2, GLB1, GLOD4,
GLYR1, GMFB, GMNN, GMPPA, GMPPB, GNAI3, GNB1L, GNL2, GNPDA1, GNPDA2, GNPTG, GNS, GOLGA2, GOPC, GP1BB, GP6, GPAT4, GPATCH3, GPD1, GPN3, GPR176, GPRASP3, GPS2, GPSM2, GPX4,
GRIK4, GRN, GTF2A1, GTF2B, GTF2H3, GTF2H5, GTF3A, GTF3C2, GTF3C6, GTPBP1, GTPBP10, GUF1, GUSB, GUSBP11, GYG1, H2AC15, H2AZ1, HABP4, HACE1, HACL2, HADH, HAGH, HCFC1R1, HCFC2, HDAC5,
HECA, HELQ, HEMK2, HERPUD1, HES1, HES4, HEXB, HIF1A, HIGD2A, HINFP, HIRA, HLA-E, HMBOX1, HMBS, HMGB2, HMGCL, HMGN2, HMGXB3, HMOX2, HNRNPD, HNRNPH2, HNRNPH3, HNRNPM, HNRNPR, HNRNPUL1,
HOTAIRM1, HOXA1, HOXB2, HOXB4, HOXB6, HOXB7, HOXB9, HOXC10, HOXC12, HOXC13, HOXC9, HOXD1, HOXD10, HOXD4, HOXD9, HPD, HPS1, HPS3, HPS4, HS1BP3, HSCB, HSD11B1L, HSDL1, HSF2, HSF2BP,
HSPA9, HSPBAP1, HSPE1, HSPE1-MOB4, HTATIP2, IARS1, IDUA, IER5, IFI30, IFT38, IGF2BP1, IGHMBP2, IGSF9, IL34, ING3, INO80C, INPP5B, INSIG1, INTS6, INTS6L, INTS9, INTU, IP6K1, IPO13, IPO7,
IPPK, IRF9, IRS2, ISG20, ISOC2, ITGB3BP, IVNS1ABP, JMJD8, JMY, JPX, JUND, KAT5, KAT7, KBTBD4, KBTBD8, KCNH1, KCNH4, KCNK5, KCTD5, KCTD9, KDM4C, KDM6A, KHK, KIAA0513, KIAA0586,
KIDINS220, KIF16B, KLC4, KLF11, KLF15, KLF3, KLF4, KLF6, KLHDC3, KLHL12, KLHL24, KLHL30, KPNA3, KPNA4, KPNB1, KYAT3, L2HGDH, LACTB2, LAGE3, LAMP1, LAMTOR1, LAMTOR2, LAMTOR3, LAP3, LAPTM4B,
LATS2, LBX2, LCORL, LCP1, LDHA, LEMD3, LGALS8-AS1, LIG3, LIN28B, LIN54, LINC00111, LINC00426, LINC00471, LINC00494, LINC00526, LINC02381, LMAN2L, LMLN, LMNB1, LMTK2, LNPK, LONRF3, LRIG3, LRPPRC, LRRC41,
LRRC58, LRRC8B, LRRC8D, LRWD1, LSM1, LSM10, LTBR, LTN1, LUC7L2, LYL1, LZTFL1, M6PR, MAF, MAFF, MAFG, MAGEA12, MAN1B1, MAN2C1, MANBA, MAP1LC3B, MAP1LC3B2, MAP2K1, MAPK1, MAPK12, MAPK3,
MAPK6, MAPRE1, MAPRE2, MARCHF8, MAST3, MBD5, MCCC1, MCCC2, MCM2, MCM8, MCOLN1, MCRIP1, MDN1, MED23, MED28, MEGF9, METAP1D, METTL13, METTL14, METTL8, METTL9, MFHAS1, MFSD1, MFSD11, MGA,
MGAT2, MICAL2, MIEN1, MIIP, MILIP, MIMS1, MINDY2, MIPEP, MIR132, MIR181A2HG, MIR212, MIR22HG, MIR3175, MIR3178, MIR3190, MIR3191, MIR3196, MIR320A, MIR3648-1, MIR3917, MIR3928, MIR4252, MIR4470, MIR4522, MIR4757,
MIR484, MIR611, MIR632, MIR636, MIR639, MITD1, MLF1, MLH1, MLLT1, MLX, MMAA, MMS19, MNT, MOSPD2, MPC1, MPND, MPV17, MRM1, MRM3, MRPL1, MRPL15, MRPL16, MRPL2, MRPL20, MRPL21,
MRPL24, MRPL27, MRPL3, MRPL30, MRPL34, MRPL36, MRPL37, MRPL39, MRPL40, MRPL44, MRPL45, MRPL45P2, MRPL48, MRPL55, MRPL58, MRPS17, MRPS34, MSANTD4, MSI2, MSN, MTCH1, MTCH2, MTDH, MTERF2, MTERF3,
MTERF4, MTF1, MTFP1, MTG1, MTHFD2, MTHFR, MTM1, MTMR14, MTMR8, MTOR, MTSS2, MUS81, MVD, MXD3, MXRA8, MYL12A, MYMK, MYO9A, NAA15, NAA38, NABP1, NABP2, NADK2, NAGLU, NAGPA,
NAMPT, NANP, NAP1L5, NAPA, NAPRT, NARF, NAT10, NCAPG2, NCAPH, NCKAP1, NCOA6, NDC1, NDUFA7, NDUFAF4, NDUFS3, NDUFS7, NEAT1, NECAP2, NEK1, NEMP1, NEU1, NEURL2, NFATC3, NFKBIB, NFXL1,
NHLRC3, NIFK, NISCH, NKAP, NLE1, NLN, NME1, NME1-NME2, NOL6, NOL7, NOL8, NOLC1, NOP10, NOP14, NOSIP, NOXA1, NPHP4, NPL, NPLOC4, NPRL3, NPY1R, NR1D1, NR1D2, NR3C2, NR5A1,
NR6A1, NRAS, NRBF2, NRDC, NRROS, NSL1, NSMCE2, NSMF, NT5DC3, NTHL1, NTMT1, NUAK2, NUCLEOLIN, NUDCD3, NUDT14, NUDT9, NUP188, NUP50, NUP54, NUP98, NUS1, NUTF2, ODAD3, OGDHL, OGFOD2,
OLMALINC, OPA1, OPA3, OPRD1, ORAI1, ORAI2, OSBP, OSBPL1A, OSBPL8, OSGEP, OSTM1, OTUD3, OTUD7B, PACC1, PACRGL, PAFAH1B3, PAFAH2, PAGE4, PAGE5, PAICS, PAIP2, PAK1IP1, PANK3, PAQR5, PARP3,
PBXIP1, PCBP1-AS1, PCED1A, PCM1, PDCD6, PDCD6IP, PDE12, PDE4A, PDE6B, PDE8A, PDIA4, PDIA5, PDP1, PDX1, PECR, PEPD, PER1, PES1, PET117, PEX12, PEX3, PFKFB2, PGAP2, PGBD4, PHC3,
PHF20, PHF20L1, PHKG2, PI4K2B, PIAS2, PIAS4, PIGP, PIGR, PIKFYVE, PIM2, PINX1, PIP4K2C, PIP4P1, PIP5K1A, PIWIL4, PKN1, PKN2, PLA2G4C, PLA2G6, PLBD2, PLCG2, PLD3, PLEKHA6, PLEKHH3, PLIN2,
PLPP2, PMFBP1, PMS2P4, PNKD, PNO1, PNPLA7, PNPO, PNPT1, POC1A, POGK, POGLUT1, POGLUT2, POLD1, POLDIP2, POLR1E, POLR3A, POLR3C, POLR3D, POLR3E, POP1, POP7, POT1, PPAT, PPFIBP2, PPIA,
PPIH, PPIL4, PPOX, PPP1R12B, PPP1R3B, PPP2R3C, PRAME, PRDX4, PRELID1, PRICKLE3, PRKAR1A, PRKAR1B, PRKCSH, PRMT3, PRPF19, PRPF3, PRPF39, PRPF6, PRPSAP2, PRR13, PRRC2C, PRSS38, PSMA5, PSMD6, PSMD9,
PSME3, PSME3IP1, PSMG1, PTCH1, PTGES2, PTP4A2, PTPDC1, PTPN23, PURA, PUS1, PUS7, PUSL1, PXMP4, PYCR2, QRFP, QSOX2, QTGAL, QTRT1, QTRT2, RAB11FIP1, RAB21, RAB22A, RAB24, RAB29, RAB31,
RAB32, RAB39A, RAB3A, RAB3GAP2, RAB3IL1, RAB4A, RAB5A, RAB5B, RAB7A, RABEP1, RABGAP1, RACGAP1, RAD23A, RAD50, RAD9A, RAI14, RAMAC, RANBP1, RANBP2, RANGRF, RAP1GAP, RAPGEF3, RAPGEF6, RARG, RBBP6,
RBKS, RBM15B, RBM19, RBM28, RBM3, RBM39, RBM43, RBM6, RBMXL1, RBX1, RCBTB1, RCCD1, RCHY1, RCL1, RELB, RENBP, REPIN1, RETREG2, REV3L, REXO2, REXO4, RFESD, RGL1, RGS9BP, RHBDD3,
RHCG, RHEB, RHEBL1, RHOBTB3, RIDA, RIF1, RILP, RLF, RLIM, RMDN3, RMND1, RMRP, RNASEK, RNF115, RNF146, RNF166, RNF181, RNF185, RNF34, RNF44, RNFT2, RNMT, RNU11, RNU4ATAC, RPA1,
RPF2, RPGRIP1L, RPIA, RPL13A, RPL13AP5, RPL18A, RPL22, RPL22L1, RPL23, RPL24, RPL27, RPL29, RPL36AL, RPL37, RPL7L1, RPLP1, RPLP2, RPS14, RPS15, RPS20, RPS21, RPS28, RPS7, RPS8, RPS9,
RPSA, RPUSD4, RRAGB, RREB1, RRP1, RRP12, RRP15, RRP1B, RRP9, RRS1, RSAD1, RSBN1, RSPRY1, RUFY1, RUFY3, RUNX1, RUSC2, RUVBL1, S100A6, S100PBP, SACK1A, SACK1G, SAE1, SAP30, SASH3,
SBNO2, SC5D, SCAF1, SCAF11, SCAF4, SCAMP3, SCAMP4, SCAMP5, SCAP, SCARB2, SCARNA2, SCFD2, SCLY, SCPEP1, SCRIB, SCRN2, SDF4, SDHB, SDR39U1, SEC11C, SEC13, SEC14L1, SEC23IP, SEC24A, SEC61A2,
SECISBP2, SELENOS, SELPLG, SEPHS2, SEPTIN2, SERAC1, SERBP1, SETD6, SETDB1, SETMAR, SF3A3, SF3B1, SFXN2, SGIP1, SGO1, SGSH, SGTA, SGTB, SH3BP2, SHMT1, SIL1, SIRAL1, SIRT1, SIRT2, SKAP2,
SKIC3, SLC11A2, SLC12A7, SLC13A3, SLC15A4, SLC16A1, SLC19A2, SLC25A13, SLC25A16, SLC25A19, SLC25A31, SLC25A32, SLC25A33, SLC25A36, SLC25A38, SLC25A40, SLC25A46, SLC25A5, SLC25A51, SLC26A11, SLC26A2, SLC31A2, SLC33A1, SLC35A4, SLC35A5,
SLC35B2, SLC35D4, SLC35E3, SLC36A1, SLC37A3, SLC37A4, SLC38A7, SLC39A1, SLC39A11, SLC39A13, SLC39A14, SLC39A3, SLC43A1, SLC4A2, SLC60A2, SLC66A1, SLC68A1, SLC7A5P1, SLC7A5P2, SLC9A8, SLC9B1, SLF2, SLX9, SMAD6, SMC3,
SMCR8, SMIM26, SMNDC1, SMPD1, SMYD4, SNHG12, SNHG15, SNHG20, SNHG7, SNHG8, SNIP1, SNORD104, SNRNP48, SNRPC, SNRPE, SNX1, SNX13, SNX16, SNX17, SNX2, SNX3, SNX8, SOAT1, SOD1, SOHLH1,
SPART-AS1, SPATA12, SPCS2, SPG11, SPNS1, SPOCD1, SPPL3, SPRYD4, SPTLC1, SPTLC2, SPTY2D1, SQLE, SRD5A3, SREK1, SRFBP1, SRM, SRP9, SRPRA, SRRD, SRRM1, SRSF3, SSBP1, SSBP2, SSNA1, SSR1,
SSR3, ST13, ST3GAL5, ST6GALNAC3, ST7, STAG3L4, STAMBP, STARD10, STK17B, STK25, STK4, STMN1, STMN3, STRBP, STRN, STX16, STX16-NPEPL1, STX18, STX18-AS1, STX5, STX6, SUMF1, SUMO3, SUPT16H, SUPT3H,
SUPT4H1, SURF6, SWAP70, SWI5, SYMPK, SYNRG, SYPL2, SYT5, TACO1, TADA1, TAF10, TAF12, TAF1D, TAF4B, TAF5L, TAF6L, TASP1, TATDN2, TATDN3, TBC1D13, TBC1D15, TBC1D17, TBC1D25, TBC1D5, TBCB,
TBCD, TBCE, TBCEL, TBK1, TBKBP1, TBL1X, TCEAL1, TCEAL8, TCEAL9, TCEANC, TCEANC2, TCERG1, TCF12, TCN2, TDG, TDP2, TDRD3, TECR, TEF, TEFM, TEKT4P2, TELO2, TEN1, TEN1-CDK3, TESK2,
TEX10, TGFB2, THAP5, THAP6, THAP7-AS1, THNSL1, THOC6, THRAP3, THSD1P1, THUMPD2, THUMPD3, TIMELESS, TIMM10, TIMM13, TIMM44, TIMM8A, TIMM9, TKTL2, TLCD3A, TLE3, TLE6, TM7SF3, TM9SF4, TMED1, TMED10,
TMED2, TMED5, TMEFF2, TMEM101, TMEM102, TMEM108, TMEM115, TMEM116, TMEM120A, TMEM126A, TMEM126B, TMEM135, TMEM147, TMEM14B, TMEM14C, TMEM150A, TMEM169, TMEM17, TMEM186, TMEM222, TMEM232, TMEM41A, TMEM41B, TMEM52, TMEM59,
TMEM60, TMEM68, TMEM97, TMUB1, TNFRSF21, TNKS2, TNPO2, TNPO3, TOGARAM1, TOLLIP, TOMM20, TOMM34, TOMM5, TOP3B, TOR1A, TOR3A, TP53, TP53INP1, TPD52L2, TPI1P2, TPP1, TPP2, TPRG1L, TPRN, TRAF3IP2-AS1,
TRAPPC2L, TRAPPC8, TRIM11, TRIM25, TRIM37, TRIM55, TRIM59, TRIP4, TRIP6, TRMT1, TRMT112, TRMT2A, TRMT6, TRNAU1AP, TRNT1, TRPC4AP, TRPM7, TRPV3, TRUB2, TSC1, TSC2, TSEN2, TSN, TSNARE1, TSNAX,
TSNAX-DISC1, TSR2, TTC1, TTC13, TTC3, TTC33, TTI1, TTLL4, TUBA1C, TUT1, TXLNA, TXLNG, TXNDC16, TXNL1, U2SURP, UBA1, UBA52, UBA6-DT, UBAP2, UBAP2L, UBE2B, UBE2D2, UBE2S, UBE2V2, UBE3D,
UBE4B, UBFD1, UBR5, UBXN1, UBXN10, UBXN6, UBXN8, UCHL5, UCK2, UCKL1, UGT8, ULK3, ULK4, UNC79, UNC93B1, UNK, UPF3A, UPRT, URB2, USF2, USP14, USP2, USP20, USP30, USP32,
USP36, USP6NL, USPL1, UTP11, UTP15, UTP20, UTP25, UTP3, UTP4, UTP6, VAC14, VAPA, VENTXP7, VEZT, VGF, VIPR1, VMA12, VMA21, VMA22, VPS11, VPS13C, VPS16, VPS18, VPS25, VPS26A,
VPS26C, VPS33A, VPS35, VPS37B, VPS37C, VPS41, VPS4B, VPS50, VPS8, VTA1, VTRNA1-2, WASHC2A, WASHC2C, WASHC2EP, WASHC4, WASHC5, WBP2, WBP2NL, WDFY1, WDR11, WDR17, WDR19, WDR43, WDR6, WDR75,
WDR77, WEE1, WRNIP1, WSB1, WSB2, WTAP, WWP2, XKR9, XPOT, XRCC3, XRN1, XRN2, XRRA1, XYLB, YAF2, YBX1, YIPF2, YIPF6, YJU2, YPEL1, YTHDF1, YWHAB, ZBTB2, ZBTB21, ZBTB24,
ZBTB25, ZBTB26, ZBTB40, ZBTB46, ZC3H11A, ZC3H15, ZC3HC1, ZCCHC3, ZCCHC8, ZDHHC16, ZDHHC17, ZFAS1, ZFP62, ZFYVE1, ZFYVE26, ZMPSTE24, ZNF10, ZNF165, ZNF202, ZNF207, ZNF239, ZNF253, ZNF276, ZNF292, ZNF3,
ZNF322, ZNF324, ZNF326, ZNF354B, ZNF408, ZNF417, ZNF507, ZNF512, ZNF513, ZNF526, ZNF554, ZNF565, ZNF581, ZNF587, ZNF669, ZNF706, ZNF767P, ZNF771, ZNF783, ZNF789, ZNF79, ZNF799, ZNF81, ZNF814, ZNF815P,
ZNF84, ZNF93, ZNFX1, ZNRF2, ZNRF3, ZSWIM7, ZSWIM8

Experiment (factor, cell type, genome): USF1 K562 HG19
